Organism: Xenopus tropicalis
Source: Alliance of Genome Resources disease annotations
Evidence codes: IEA electronic annotation

Associated genes (3):
- LOC100497748 (thrombomodulin): implicated via orthology, IEA based on THBD (Hsa)
- f3 (coagulation factor III (thromboplastin, tissue factor)): marker via orthology, IEA based on F3 (Hsa)
- thbd (thrombomodulin): implicated via orthology, IEA based on THBD (Hsa)

Disease: carotid artery thrombosis
Blood clot formation in any part of the CAROTID ARTERIES. This may produce CAROTID STENOSIS or occlusion of the vessel, leading to TRANSIENT ISCHEMIC ATTACK; CEREBRAL INFARCTION; or AMAUROSIS FUGAX.
Identifier: DOID:3410
Synonyms: carotid artery thromboses; Carotid Thrombosis; Common Carotid Artery Thrombosis; External Carotid Artery Thrombosis; internal carotid artery thrombosis
Parent terms: is a carotid artery disease; is a intracranial thrombosis
